Organism: Homo sapiens
Source: Harmonizome dataset DrugBank Drug Targets
Set type: drug
Association: protein-drug associations by manual literature curation
Measurement: association by literature curation

Genes (15):
HTR1D, ADRA2C, HTR1B, ADRA2A, DRD5, CALY, DRD1, DRD4, ADRA2B, DRD2, HTR1A, HTR2B, HTR2A, DRD3, HTR2C

Gene list: Apomorphine
Link: http://www.drugbank.ca/drugs/DB00714
